Organism: Homo sapiens
Source: GenCC gene-disease validity submissions

Genes (2):
- FOXE3 (forkhead box E3): strong (autosomal dominant, Labcorp Genetics (formerly Invitae)) PMID:11159941 PMID:11980846
- PITX3 (paired like homeodomain 3): moderate (autosomal dominant, Ambry Genetics); strong (autosomal dominant, Labcorp Genetics (formerly Invitae)) PMID:9620774 PMID:10361984; definitive (autosomal dominant, G2P) PMID:15286169 PMID:24555714

Disease: anterior segment dysgenesis 1
Identifier: MONDO:0007138
